Disease: progressive osseous heteroplasia
Species: Homo sapiens
Database: GenCC gene-disease validity submissions
Identifier: MONDO:0008153

Genes (1):
- GNAS (GNAS complex locus): strong (autosomal dominant, Labcorp Genetics (formerly Invitae)) PMID:11784876 PMID:20427508; supportive (autosomal dominant, Orphanet) PMID:14723729 PMID:17321228; definitive (autosomal dominant, G2P) PMID:11784876

Shown not to apply (1):
- GNAS : no known disease relationship (autosomal dominant, Ambry Genetics)
